# tcf4

Organism: Homo sapiens
Source: Harmonizome dataset GeneRIF Biological Term Annotations
Set type: biological term
Association: gene-biological term associations from literature-supported statements describing functions of genes
Measurement: association by literature curation

transcription factor 4. This gene encodes transcription factor 4, a basic helix-loop-helix transcription factor. The encoded protein recognizes an Ephrussi-box ('E-box') binding site ('CANNTG') - a motif first identified in immunoglobulin enhancers. This gene is broadly expressed, and may play an important role in nervous system development. Defects in this gene are a cause of Pitt-Hopkins syndrome. Multiple alternatively spliced transcript variants that encode different proteins have been described. [provided by RefSeq, Aug 2011] (NCBI Entrez Gene Database, 6925)

Genes (57):
- ABCB1 (ATP binding cassette subfamily B member 1)
- ABCD2 (ATP binding cassette subfamily D member 2)
- AGBL1 (AGBL carboxypeptidase 1)
- APC (APC regulator of Wnt signaling pathway)
- AR (androgen receptor)
- AXIN1 (axin 1)
- AXIN2 (axin 2)
- BANP (BTG3 associated nuclear protein)
- BCL9 (BCL9 transcription coactivator)
- BCL9L (BCL9 like)
- BIRC5 (baculoviral IAP repeat containing 5)
- CDX2 (caudal type homeobox 2)
- CFTR (CF transmembrane conductance regulator)
- CNTNAP2 (contactin associated protein 2)
- COL8A2 (collagen type VIII alpha 2 chain)
- CTBP1 (C-terminal binding protein 1)
- CTNNB1 (catenin beta 1)
- DAXX (death domain associated protein)
- DKK3 (dickkopf Wnt signaling pathway inhibitor 3)
- EP300 (EP300 lysine acetyltransferase)
- ERVW-1 (endogenous retrovirus group W member 1, envelope)
- FERMT2 (FERM domain containing kindlin 2)
- FKBP4 (FKBP prolyl isomerase 4)
- GCM1 (GCM transcription factor 1)
- GLCE (glucuronic acid epimerase)
- GPR35 (G protein-coupled receptor 35)
- GSK3B (glycogen synthase kinase 3 beta)
- HOXB13 (homeobox B13)
- IFNG (interferon gamma)
- JUP (junction plakoglobin)
- KLF4 (KLF transcription factor 4)
- LEF1 (lymphoid enhancer binding factor 1)
- LRP6 (LDL receptor related protein 6)
- MIR21 (microRNA 21)
- NRXN1 (neurexin 1)
- PIAS4 (protein inhibitor of activated STAT 4)
- PSEN1 (presenilin 1)
- RELA (RELA proto-oncogene, NF-kB subunit)
- RUNX1T1 (RUNX1 partner transcriptional co-repressor 1)
- SNAI1 (snail family transcriptional repressor 1)
- SNAI2 (snail family transcriptional repressor 2)
- SOX10 (SRY-box transcription factor 10)
- SOX4 (SRY-box transcription factor 4)
- SOX9 (SRY-box transcription factor 9)
- SP1 (Sp1 transcription factor)
- SPP1 (secreted phosphoprotein 1)
- STARD7 (StAR related lipid transfer domain containing 7)
- TCF4 (transcription factor 4)
- TCF7L2 (transcription factor 7 like 2)
- TERT (telomerase reverse transcriptase)
- TGFB3 (transforming growth factor beta 3)
- TLE5 (TLE family member 5, transcriptional modulator)
- TMEM8B (transmembrane protein 8B)
- TP53 (tumor protein p53)
- TRIB2 (tribbles pseudokinase 2)
- VCAN (versican)
- VDR (vitamin D receptor)
